Disease: Renal Hypouricemia 1
Species: Homo sapiens
Database: Rat Genome Database disease ontology annotations
Identifier: DOID:9009294
Synonyms: Hypouricemia, Renal, 1; RHUC1; SLC22A12-RELATED DISORDER
Parent terms: is a Renal Hypouricemia
Evidence codes: IAGP association of genotype and phenotype

Genes annotated directly (1):
- SLC22A12 (solute carrier family 22 member 12): IAGP from ClinVar; IAGP from OMIM; IAGP from ClinVar PMID:12024214; 4 more
